Organism: Homo sapiens
Source: DSigDB
Evidence: PubChem bioassay activity

Targets (6):
- EHMT2 (euchromatic histone lysine methyltransferase 2): Potency 10.0 uM
- GFER (growth factor, augmenter of liver regeneration)
- LYPLA2 (lysophospholipase 2)
- POLB (DNA polymerase beta): Potency 3.1623 uM
- POLI (DNA polymerase iota): Potency 79.4328 uM
- PSIP1 (PC4 and SRSF1 interacting protein 1)

Compound: TAXIFOLIN
